# Friedreich ataxia 1

Organism: Homo sapiens
Source: Rat Genome Database disease ontology annotations
Evidence codes: EXP inferred from experiment; IAGP association of genotype and phenotype

A Friedreich ataxia that has material basis in homozygous or compound heterozygous mutation in FXN on 9q21.1.

Genes annotated directly (1):
- FXN (frataxin): EXP from CTD; IAGP from ClinVar; IAGP from OMIM; 5 more

Identifier: DOID:0111218
Synonyms: FA1; FRDA; FRDA1; FXN-related disorder; FXN-RELATED DISORDERS
Parent terms: is a Friedreich ataxia
